Relations of Homo sapiens PPP1R3G in curated interaction databases, through Pathway Commons

PPP1R3G interacts with PPP1CA (IntAct/BioGRID) [PMID 22321011].